# TGFBR1 (transforming growth factor beta receptor 1)

Organism: Homo sapiens
Source: KEA3, STRING library
Content: functional partners from STRING

Associated proteins (1929):
UBE2L3 RHOD GYS2 B2M HEY1 FLT4 GDF7 PATE1 TECRL PLCB1 ACTC1 OCRL COL11A1 SEC23A RERE SRGAP3 FZD9 TMOD1 LRG1 RAC3 TBX1 DAXX GPC5 MAPK12 TNFSF13
PTPN13 PCF11 PRKAA2 NUMBL SOS1 ZFYVE16 VAV1 PTEN CAT BMP10 INS-IGF2 RAD51C SSH2 MMP14 ID3 CCND1 PTPN1 TFAP2A TGFBR2 PPP1R12A TFRC FBXO32 MIB2 CD28 ATXN2L
S100A4 SLC11A1 GNB2 RAD51 SP1 DHH ANGPTL4 ERAS ERBB4 ZNF565 ERCC2 PTPN20 NGFR CNOT1 PPM1A SPRY2 PPP3R1 NOS1 RHPN2 PRKCZ NOTCH3 RHOC GRK2 KIF2B ACVR1
TLR9 PTPN6 RND3 HES1 MOSPD3 ALG1L2 FSHB PPTC7 SMAD6 EYA1 SLC4A7 HGS SBF2 DIDO1 LEF1 KLF4 GPC2 IFNGR2 USP4 POU5F1 OGN RASD1 TP53RK CDK2 RGS7
ARHGAP20 FURIN CORO2A LIF WT1 CD24 HNRNPD IGF2 SEMA4B BIRC6 STK40 RABL2A COL18A1 IGDCC4 BMPR2 VANGL2 MAP2K1 WNT16 RAB14 TMEM184C SLF1 IL10 HOXB6 F2RL1 VCL
SAR1A PPIA SH2D1A SERTAD2 GDF3 DIRAS3 MAPK13 SIRT1 VTN UBE2U DCN RHOT2 PECAM1 PDP2 ZNF622 RHOQ HSPA5 CD40LG ERCC6 KMT2B NTF4 PTPN11 ALG1 COL4A3 IL15
FRAT1 CD44 CSNK2B PDGFRB CYCS ZBTB33 RUNX2 WNT4 ISYNA1 RET MRPL16 MYF5 VCP ILK POU2F1 FKBP11 PPP1CC POLR2A HSPG2 CXCL5 TNFRSF25 CHST14 SKOR1 PLOD1 PPP2R5C
COL3A1 CASP3 PDGFB RAB5C ANKK1 TIE1 CDH17 NR1H3 ZNF169 MMP1 ITGA5 CDH16 PPP2R3A WNT9B MYL9 AMHR2 TESMIN DUSP13B IGFBPL1 CRB1 SPARC RAD51D PDCD4 BIRC7 KEAP1
TFAP2C NCAM1 COL2A1 UBE2C RPS27A CNN1 CRIP2 TEK NGF RGS9 TNS3 CCL5 TMEM119 XIAP ETS1 TSSK3 GDF15 RHOV PEG10 ESS2 ADAMTS4 TLR3 SHANK2 HDAC9 LIN28B
APC ARL8A CCR2 DUSP10 RGS8 PSMD2 UBE2K DIABLO S100A8 PPP2R3B HRAS KDM6B RGS1 CRKL ETNK2 IL10RA PTPRO ADAMTS1 RECQL4 REN TLR6 MAPK7 NIPAL4 CORO6 SMARCC1
BRIX1 CXCL1 TRAF3 BHLHE22 SSU72 ULK4 SHOX GNB3 ACTG1 NCK2 IL9 VHL TLR5 FIGN ROS1 CAV3 CFL1 ITGA11 OPRM1 EFNA5 SRGAP2 EIF2AK3 SLC37A1 CABP1 PPM1G
LCOR DUSP2 FUT8 MYL2 COL7A1 TIMP4 TXN PIN4 MSX2 WNT2B HPRT1 UBE2I CD19 FZD2 TRIP10 ACKR3 PDGFRL BIRC3 CETP EFNA2 MRTFA SMOC1 KLC1 COL10A1 LOC102724560
ARL4D FILIP1L RBL2 GRN PTCH1 PRKX WWP1 CTNNB1 CCN4 AGO2 IGDCC3 TIMP3 DNAJC27 SOS2 JAG2 UBA52 RRAS2 KLC4 FOXP3 STK32A MAPK11 PTPRK EFNA4 DAG1 WNT5A
GLI1 RHOA TAGAP EDNRA STAT5B DOK6 TRPS1 PLCB3 CABP2 SRD5A1 HDAC1 SRGAP2B NME8 FSHR LDLRAD4 MSH2 CYP17A1 KDM6A TNNC2 NEURL1 DAAM2 CDK12 LMNA BRCA1 IL4R
DUSP3 CTLA4 CDKN1B SPAG6 RGS12 HACE1 LRRC7 MAP3K15 KITLG GNA15 MCM6 PPEF1 ITGAX LTBP1 GPC6 RAB11B LOXL1 ARID1A PTPRF TGIF1 DLG5 KERA MAP4K4 WNT7B SGK3
SFRP2 UBE3A FBLN2 SFRP1 NOTCH4 RASL10A RERG RGS2 KDM1A ADAM17 RHOU SIX2 EEF1A1 SNAI2 CCL3 RPL19 GLI2 MYCBP2 HUNK ATR BMP2 SAMD5 DUSP5 RGS4 ABI2
IFT122 TRIP6 PSEN1 SULT2B1 FOXA1 SNX25 RORC HSP90B1 SNAI1 E2F1 PTPA YWHAG SYNJ1 RANBP2 BMP15 PROM1 SP5 ARF3 IL17F IKBKG NCK1 CHN1 DUSP4 PIM2 IL23R
MAP2K7 ADAMTSL2 MYL7 CLIP4 DROSHA ARL17B EWSR1 CDV3 TGFB3 DERL2 MYOCD VEPH1 ELMO1 RHOB FKBP3 DMD LEP NIPA2 TBX21 GDF1 CDK1 WNT3A FASLG MAP3K3 ACE
FKBP1B KRIT1 PTPRH NIPBL CA4 DSP CHUK LRIT3 RRAD A1BG-AS1 BMP1 BMP6 ARF1 DOK4 USP11 ALPL PTH DOK1 EPAS1 HERC5 LRIG1 EGR2 ITGA6 KLF5 CNOT2
SLC35F2 UCKL1 ILKAP INPP5K TJP3 IL18 ANKRD17 RHBDL3 KIT YWHAQ GNA11 CYP19A1 FKBP6 PTPN22 ABI1 NUMB HOXC8 APIP VWF NCKAP1L IGF1 TOLLIP TRIM23 CYBB MLH1
BIRC5 REL NOX1 FBN2 STYK1 PHTF2 CXCL12 BMP8B CCN2 MET CXCL11 FAT4 UBE2D3 CD68 FKBP10 SHC1 SERPINE2 KDM5B PKP2 PLA2G4A CISH MMP10 ARL6 SHH FNTA
NOS3 E2F3 RBL1 TFAP2B NKX2-1 CLK4 ESR1 PPP2CB APLNR PI4KB CDKN1C IGF1R PLG UCK2 ZNF189 AIF1 UGP2 ATP6V1C2 TP53 IL2 BMP8A TCF21 PARD3 RAB39B PLCE1
FRMPD2 RAB42 CORO1A RCBTB1 EPO REM2 EDARADD MAGI1 SNX5 HELZ2 PPP2R5E IRS4 DAPK2 PAX6 NOS2 OS9 RGS16 IGLL5 RGS13 RGS11 PTPRG CDK16 PALS1 SNX16 HMMR
NFE2L2 SFN HTN3 E2F2 NHERF4 UBE2D1 CCNI RPL10L EPRS1 CNOT10 CDC34 CNOT6L BRAF DNTT GJA1 KIF16B MAP3K7 DDR1 EN1 RALA SNRNP70 APP RABL2B TNNT2 ITPKB
ENG ACTA1 MAPK8 NANOG GDF5 NEUROG3 MAP3K14 CASP9 TRAF7 CALR RND2 PTPN4 RAB25 MAP2K5 SKI IL7 RHOJ WNT5B TLR7 NIPAL1 KLF6 HSP90AA1 SAMSN1 RORA DERL3
PIM3 IL13RA1 RPSA GCG UBR1 NDUFB11 OSR2 ANAPC5 ERBB3 PTK2 COL6A2 INS FGF2 HDAC2 PDGFD ROCK2 ZIC1 NOTCH1 KRAS LAPTM4B HTRA1 FGF8 THBS4 SMAD5 FOXE1
PTPN14 TLR1 RHEB BUB1B-PAK6 ARHGEF16 HTR2B SNX2 RICTOR CSRP2 ETNK1 CCN1 SCN4A IRF6 ENO3 USP15 IL34 VASH2 IGF2R EGFLAM TWIST2 GFAP ALX4 FANCC SH3PXD2B ANKAR
NT5E GDF9 SFRP4 PRRX2 MEF2D ARHGAP5 FNBP1L NLGN3 PCDH18 DIRAS1 FGF18 CDC42 CDK5 SHOX2 GAK AGTR2 TLR2 CDH10 UBE2R2 SP7 CDKN1A FLNA GRB2 CD69 OTUB1
PTPN23 CCL24 YWHAH SMN1 DAPK3 UCHL5 LRRK2 ATF3 KAT5 DERL1 FMOD GRAPL DLL1 INPP5B SEMA3A DACT1 SMO TRAF6 INHBA VPS35 FOXA2 CSF2 ATXN2 PRKDC MINK1
DAND5 PIK3C2A HAND2 LIFR VEZF1 RNASE9 NR2F2 PAK5 HSPBP1 GEM BAAT AGTR1 ROCK1 NFKBIA DNAJA2 PTPN21 PAEP CHKA NANOS3 SPNS3 TNFRSF1A KAT2B MED12 SP3 PPP1CA
ITGAE PLAT RHOBTB2 HSP90AB1 DDX6 NIM1K OLFML3 PDLIM7 INPP5E PPM1L GREM1 LEFTY2 EHMT2 VAPA PIM1 CCR1 NR4A1 TSR1 MAPK1 PPP3CB SLC4A1 GYS1 UBE2B ANKRD28 KIF26A
OMD REM1 PPP5D1P LRIT2 RALB ZBTB5 TRIB1 DICER1 PPP5C LUM GIPC1 E2F6 XPO5 AFP SNX4 SKOR2 UCK1 TIMP1 CORO2B PIK3R1 MAPK15 ARL16 PLCZ1 HNRNPK CD86
PRKCB ARHGEF18 LGR5 PARD3B GRIP2 SRC EIF4B PARD6B TGFBI NINJ1 MSC DVL3 MMP12 ZFYVE1 LRIG3 PLCD4 DLK1 CLDN3 PLAGL1 HGF ZEB1 RSPO1 ARL14 DYSF FOXH1
TBXT ZFYVE9 IVD FNDC3B KMT2A NES CAMK2D DCUN1D1 WFIKKN1 SKIL IFNA13 IER3 MAPT PHLPP2 VDR RHOH CD40 WASL RGS6 PPP2R5B SYNJ2BP CCNA2 FN1 RGMB PTK2B
CLCN4 MYC LRGUK TNFRSF10A UBE2G1 RGS5 LRRC1 FMNL2 TGFB1I1 FKBP8 CLU KAT2A ASPN CFH TLR8 DVL1 PTPRR SRRM1 CCL2 PLCB4 PRKCE FBN3 BAZ2A CDC25A VCAM1
CXCR2 INPP5J CLIC4 CTDP1 RNF111 FBN1 SMAD9 RASGRP3 WHRN GATA5 CHRD UBE2W CERS1 EFNB2 FRS3 MRAP PPP2R5A CDH1 TGFB2 ACSL3 HECTD2 EHF FKBP9 EXOC2 RHOF
KMT2C CHEK2 C1QC DZIP1L SLC6A4 HMGA2 STYXL1 ITGB8 PTPRM ACSL4 DYNLRB1 SOST DACT3 BMP5 MGP PTPRZ1 PTPN12 TLR4 PIN1 UTF1 YWHAB ITCH RGMA FCHSD1 SDC4
BCL2L11 PLCD3 FOXO1 PIDD1 EGR1 SOX9 CCNE2 NEB MAP2K2 HSPA8 EYA2 MAP2K4 SAMD3 GLI3 PPP1CB MTMR3 FOXM1 FGFR4 HSPA4 NTF3 ARL5C DAAM1 DUSP6 NODAL TBX18
ALDOB ANXA5 RIT1 PTHLH INHBC KCNH2 CREB1 HSPB3 RASL11B VEGFA SOCS1 IL6R YWHAZ EDNRB MAP3K2 PLCB2 CXCR4 PTPRQ PRKCA DUSP12 APOE GPT2 AK1 RPS6KB2 CSF1
ITSN2 DOK2 FOSL1 TSC22D1 MAPK10 FMN1 FZD7 EFNA1 FOXJ1 UBR2 RAB39A UBE2L6 WDTC1 TAB1 SCX E2F5 GPN1 KIF24 ACAN RAB4A IFNG PPP2R2A AZI2 PPP1R15A NKX2-5
UBE2E3 DNAJC22 GPR34 TNKS PDZD7 CDK17 DUSP22 BMP4 PAFAH1B1 MSTN UAP1 ARL11 EFNB1 WNT10A ARF5 CLIC1 PRKACB TMED10 INSR NOTCH2NLA PLA2G1B CECR2 RAB5A CPLANE2 PPT1
CREBBP RAB11A TMEM184B LRIG2 FKBP5 LTK VEGFC CDH3 RHOBTB1 PTPRN COL5A2 PPP2R5D SPNS2 DTX1 INPPL1 LIPC PARD6A CORO1C ZFYVE19 UBE2Z DKK1 ARL10 SGK1 IKZF4 PLCL1
RAB2A TNFAIP6 FGF4 YY1 STAT2 THY1 ZNF75D INHBB LTBP4 KIF5B ASS1 ARL4C CAV2 FGF9 PI3 C1QB PIGA ELMO2 FEN1 DSPP FZD3 CD34 DDX5 PKM KLF2
GPN2 TGFB1 EFNB3 BRD4 PPM1F PIK3CD TJP2 MELK PPM1N NFKB1 PLCG1 PTPRB TNS2 PPP2CA NKX6-2 TONSL TK1 BMP7 CASK PLA2G4E SOCS3 RAB13 CTDNEP1 SLC16A8 RAD51B
WNT9A MMP7 DOK3 IPO11 KRT14 FRZB CNMD SHROOM3 PML GAPDH TNFSF11 MAPK4 SMAD3 FKBP15 HDAC6 SMARCAD1 PTGS2 ARL3 NLK H3-7 ARL17A WNT8B ENTPD2 MYO6 CANX
CRK FOXC1 MYO3A INHA PIK3R3 RASL10B PPM1D RND1 WNT6 DOK5 POSTN RHOBTB3 NRP1 CSNK2A2 DCAF1 G2E3 MDK THBS2 BMPER CGN COL8A1 ITPKC IRF8 SASH3 DEPDC4
FGFR3 HDAC4 DNMT3A ADAMTS9 EP300 RGS10 PPP4C NR4A3 TBX3 PGF FOXO4 TFG LMBR1 SETD2 SCRIB NME4 GPC1 TJP1 ITGB4 WDR64 ARHGAP4 CTNND1 IFNA1 VPREB1 PAK4
MIXL1 SLIT3 TNKS2 GADD45B MAT2A ANKRD1 LTBP2 RGS18 ITGAV RABGEF1 RAP2A UBE2S TGM2 SRGAP2C ZYX SASH1 CDH5 JUND BGN PTPRS TOPBP1 ADAM19 SEMA4G CC2D1B OR2AG1
SMC1A LNX1 GNRH1 IGFBP7 APOA1 KRT5 MFAP5 EPCAM PPP6C RPTOR FMNL1 NOX4 MAST1 RARB PPP1R16B HIPK1 SEMA4F FGF7 PLCH1 PMEPA1 CD4 RGS3 PTPRU RHOG COL5A1
BAMBI LMBR1L PTPN3 DECR1 FZD4 ERCC4 CEBPB VAV2 TNFRSF12A KIF26B MYH6 PDP1 PPARG FKBP1A LNX2 KRT18 TERT LAPTM4A FCHSD2 TMEM184A TNF WNT2 DMC1 NHERF1 SRF
MYSM1 ONECUT1 AXIN1 TRAF4 PLCH2 HMOX2 VEGFD NFATC1 RAP2C ITGB3 STAT5A VCAN AP2B1 CHKB SNX6 CD274 PPEF2 GRK5 MDM2 RGS19 ITGB5 IL1A PRRX1 CCR5 NR2C2
PAX4 PTPN7 SRGAP1 STRN3 PHF6 STK11 SMAD2 PCSK5 SHPRH DLX5 AXIN2 GTF2B MPDZ RPS6KB1 MYCN B3GLCT PDZK1 TFE3 SPNS1 PARD6G WNT7A DIS3L2 ITGA2B CLDN5 ADAM12
SDC2 MAP3K6 BRCA2 ABCG2 MSX1 COL6A3 CD2AP AMH FLT1 CRIPTO IL13 PDZD2 BTBD7 AREG SHROOM2 SCGB1A1 LIN28A HERC6 FGF10 STAT3 FRS2 PRAM1 IRS2 EOMES RALGPS2
FLT3 FMNL3 TNFRSF11A MYO9B ITGAM NHERF2 MTOR CD8A MAP3K1 FLRT3 PTPRE ITGB6 CUL5 FKBP7 SLC37A2 TERF1 ITGA7 COL4A1 CNOT3 UBB LOXL2 RPL10 APC2 SEMA4A PAX3
MMP2 CXCL8 MIB1 GALNT12 GDF10 FOS WDFY2 IHH MYOG TNMD RAP2B SKP1 CDX2 FST MAP3K5 JARID2 MXRA5 TGFBRAP1 PTCRA CUL2 SH3KBP1 CFI SLITRK6 KIF5A EYS
RHOT1 TRIM33 VGLL2 CBL CD109 RAP1B BPTF IL11 WAS SLC2A10 PPP3CA CARD10 ANGPT1 PP2D1 EFEMP2 PRTG PKLR IGHV3-15 CSF2RB GNA13 HNF4A STAT4 CTBP1 FRAT2 HM13
PPM1B SMAD4 ARL9 RBM28 MAPK3 USP32 MYOC GRAP2 ID1 NKX2-2 MYD88 LOX SDHC FZD10 TAB2 XPO1 ACTA2 LEFTY1 SPI1 PPM1E SLC4A10 ARMS2 ATAD2B ARL15 SULF1
CDK6 ADAMTS6 VAPB KIF5C GATA6 P4HB ASH2L SHC2 CD80 NEDD4 NKX6-1 FZD6 ITGA9 PLAU MOSPD1 SMC1B MUTYH FZD1 BSG PASK FZD5 PDGFA SMAD1 JUP TUBB4A
TRAF1 FNBP1 ACTR2 UAP1L1 COL4A6 LRRC4C ACP5 PTF1A ANKHD1 MMP8 AKT1 TWIST1 IGFBP3 ENO1 GATA3 ACVRL1 PTPRN2 NF1 HOXA11 LTBP3 CD9 FHL3 DNMT1 TSSK1B GATA1
EZH2 DAPK1 CSNK1A1 AKAP13 SLC2A1 XPC CASP8 S1PR1 FLII DUSP7 ARF6 ITGB2 XRCC3 ATP5F1B DUSP26 TGFA KIAA1614 TSSK6 POTEF RXRA PIK3CG LONRF2 TNIK TIPE2 GSK3B
RB1 CORO1B HIVEP1 EYA3 PPP3CC IL1B SLC2A2 THBD COL6A1 RASL12 IGHV3-11 NFKB2 PDLIM5 DLL4 CDH2 SMURF2 PTPRC WNT11 DLX6 FKBP14 GRAP SMTN IGFBP1 RAB12 NCKAP1
TCF7L2 KIF2C NRAS IL4 GATA2 BDNF TRAF5 OCLN VIM STK36 ARL1 TNK2 NOTCH2 NANOS2 UBE2D4 PRKAA1 ARL13B USH1C CNOT8 GSC LRP5 RAF1 RGS21 CDKN3 PGGT1B
OXTR JUN IL1R1 NOG PDZD11 ETS2 KLF11 SLC22A23 RASGEF1B HDAC8 PTPN18 JUNB ALDH1A1 FOXC2 XPA SNX1 PLAUR ITGB1 SST FKBP4 INSRR DSTN SOX2 FBLN5 MAP3K20
MYLK BMP3 DOK7 TNFSF13B IGHV4-38-2 UBE2O MEF2C RGS17 INHBE FAM171A1 IRS1 IL1R2 ARL5A TNFAIP2 P2RY12 TSHZ2 CFL2 GZMB PPP2R3C IGHV3-43D GAS1 FKBP2 HAS2 MMP3 WEE1
ABI3 PAG1 PIK3R2 TSSK4 PODXL IFNGR1 UBE2A SH2D1B EYA4 IL17A EDN1 VAV3 HBEGF KLF10 ALB FGFR1 CALM3 EIF2A FOXG1 SMOC2 CDK4 RAD23B GATA4 MYOD1 UBE2E2
GRIP1 CTSK ATP7A NEO1 FKBP1C THBS1 ARAF COL1A2 KMT2D ERBB2 ZNF469 PAX7 TNXB RGS14 CFB SIL1 ARF4 PAK2 APPL1 F11R RAC1 CC2D1A IL6 PPM1K RANBP9
PITX2 SPRY1 LDLR STOML2 WFIKKN2 SMYD1 LRRN1 UBE2D2 CHEK1 WWP2 BIRC2 TPM1 ANGPT2 ID2 GOPC PTPRA TWSG1 MAPK6 FBXW7 TGFBR3 RAB5B DTX4 SSH3 TRIB3 PROX1
TNFRSF1B SSH1 VLDLR LRRC32 DIRAS2 SCN5A KIF2A ITGA4 KCNA5 SMURF1 AR VAX1 TAMALIN SAMD7 EGF MACROD2 ITGA3 TBKBP1 CX3CR1 FNDC1 PTPRT ICAM1 JAG1 UBE2J1 GDF2
MCAM WNT3 PATJ SHANK1 TNS1 ARL5B RAB8A DAB2 RASD2 ALG2 FOXE3 NR3C1 BGLAP DCC MAGI3 ITGB7 APPBP2 WNT1 TAF7L HNRNPLL NANOS1 PJA1 RAB23 CDK13 SIX4
CDH24 HSD17B6 PDGFC CASKIN2 MAP3K8 FGF3 BMPR1B UBE2E1 PTH1R RASL11A CDH15 DSG2 BUB1 RAC2 PAPLN CCNA1 UBE2T ALG11 BCL2L1 ADAMTS10 CUX1 ITSN1 AGRN SOX17 RAB2B
PIK3CA BARX1 TRIB2 TAF7 CSF1R ERLEC1 ACVR2B CDKN2A CFLAR INVS DUSP1 HIF1A MMP13 PLCL2 RBPJ PTPN9 LRIT1 PRKG1 FSTL3 ARRB2 DLX2 ZEB2 PDGFRA BMI1 WRN
CRB2 FOXL2 SMAD7 SHC3 ALG1L1P SHC4 CFC1 ZFP92 ERCC1 STRAP GOLGA7 STAT1 CCNE1 YAP1 SERPINE1 RAB4B ERGIC1 UBC RIT2 CYTIP EGFR NEDD4L MTMR4 RALGPS1 ARL8B
IL6ST PTPRJ CAV1 SUCLG1 FZD8 ERCC3 GPC4 ENO2 SPTBN1 ADGRA2 GUK1 IRF4 RHEBL1 TSKU ACVR2A IL10RB PTPN2 TLN1 ACTB CDKN2B RAP1A GRID2IP PDHX MYO9A CXCR1
ANK1 STAT6 FGFR2 SIX1 FAM174C LEPR RERGL CBLB ARHGEF12 NRP2 UBE3B FOXO3 MYH7 DVL2 SPP1 RESP18 PTCH2 INPP5D GDF6 TMEM64 CNOT7 ELF5 PLCD1 TLR10 TTN
SLCO1A2 SLC11A2 PXN SMARCC2 FGF1 ANXA7 HIPK2 ISL1 BIRC8 ZNF333 STUB1 EREG TIMP2 EXO1 ARRB1 MEF2A ADAMTS5 ATM RASSF1 PTPN5 RRAS KRT19 PAK1 UBE2N MRAS
PGR NR1H2 CBLC TRAP1 E2F4 TBX15 WNT10B PTPRD PAK3 PRKN MAPK14 IL16 PDPK1 ERBIN ACTL6A ALK RUNX3 SYNJ2 CCPG1 CDH11 TMTC3 LHCGR FASTKD4 HDAC3 GDNF
GPC3 TAGLN RAB8B FGF13 HNRNPL ELN GDF11 COL1A1 CDKN2C PLEC GREM2 RASGRP1 MMP9 PLCG2 ARL4A SETD1A YWHAE DDX4 STRN KDR ITGA2 TSSK2 DDX41 PIK3CB DACT2
RGS20 MYH11 NSMCE3 EFNA3
